Gene set: TG(20:4(8Z,11Z,14Z,17Z)/20:3n6/o-18:0)
Species: Homo sapiens
Database: Harmonizome dataset HMDB Metabolites of Enzymes
Link: http://www.hmdb.ca/metabolites/HMDB55630
Set type: metabolite
Association: protein-metabolite associations by manual literature curation
Measurement: association by literature curation

Genes (34):
APOA1 APOA4 APOA5 APOB APOC3 APOE CD36 CEL CES1 CETP CPT1A CPT1B CPT2 DGAT1 DGAT2 LIPA LIPC LIPE LIPF LIPG LPL MGLL MOGAT1 MOGAT2 MOGAT3
MTTP P4HB PLB1 PNLIP PNLIPRP1 PNLIPRP2 PNPLA3 PNPLA4 SLC27A1
